# ceramide metabolic process (GO:0006672)

Organism: Danio rerio
Source: FishEnrichr library GO Biological Process GeneRIF
Set type: genes linked to the term through PubMed papers that mention both

Genes (11):
cers1, cers2b, cert1a, gba2, notch1a, notch3, s1pr1, s1pr2, sec24d, smpd2a, smpd5
